gga-miR-1772-3p
Gallus gallus, miRDB v6.0

Method: targets predicted by MirTarget, scored from 50 to 100; a score above 80 is most likely real

Predicted targets, score 80 to 90 (6):
- LTB4R3 (leukotriene B4 receptor 3)
- SRM (spermidine synthase)
- PPP1R9A (protein phosphatase 1 regulatory subunit 9A)
- SUCO (SUN domain containing ossification factor)
- NOPCHAP1 (NOP protein chaperone 1)
- CHCHD6 (coiled-coil-helix-coiled-coil-helix domain containing 6)

Predicted targets, score 90 to 100 (2):
VPS37B, BGN

Transcript models since retired from RefSeq, score 80 or more (4):
- XM_015281920
- XM_015281921
- XM_015295016
- XM_015287800
